PE(22:0/16:0)
Homo sapiens, Harmonizome dataset HMDB Metabolites of Enzymes

Link: http://www.hmdb.ca/metabolites/HMDB09484
Set type: metabolite
Association: protein-metabolite associations by manual literature curation
Measurement: association by literature curation

Genes (42):
- ABHD4 (abhydrolase domain containing 4, N-acyl phospholipase B)
- ATP10A (ATPase phospholipid transporting 10A (putative))
- ATP10B (ATPase phospholipid transporting 10B (putative))
- ATP10D (ATPase phospholipid transporting 10D (putative))
- ATP11A (ATPase phospholipid transporting 11A)
- ATP11B (ATPase phospholipid transporting 11B (putative))
- ATP11C (ATPase phospholipid transporting 11C (ATP11C blood group))
- ATP8A1 (ATPase phospholipid transporting 8A1)
- ATP8A2 (ATPase phospholipid transporting 8A2)
- ATP8B1 (ATPase phospholipid transporting 8B1)
- ATP8B2 (ATPase phospholipid transporting 8B2)
- ATP8B3 (ATPase phospholipid transporting 8B3)
- ATP8B4 (ATPase phospholipid transporting 8B4 (putative))
- ATP9A (ATPase phospholipid transporting 9A)
- CEPT1 (choline/ethanolamine phosphotransferase 1)
- NAPEPLD (N-acyl phosphatidylethanolamine phospholipase D)
- PEBP1 (phosphatidylethanolamine binding protein 1)
- PEBP4 (phosphatidylethanolamine binding protein 4)
- PEMT (phosphatidylethanolamine N-methyltransferase)
- PISD (phosphatidylserine decarboxylase)
- PLA2G10 (phospholipase A2 group X)
- PLA2G12B (phospholipase A2 group XIIB)
- PLA2G1B (phospholipase A2 group IB)
- PLA2G2D (phospholipase A2 group IID)
- PLA2G2E (phospholipase A2 group IIE)
- PLA2G2F (phospholipase A2 group IIF)
- PLA2G3 (phospholipase A2 group III)
- PLA2G4A (phospholipase A2 group IVA)
- PLA2G4B (phospholipase A2 group IVB)
- PLA2G5 (phospholipase A2 group V)
- PLA2G6 (phospholipase A2 group VI)
- PLD1 (phospholipase D1)
- PLD2 (phospholipase D2)
- PLD3 (phospholipase D family member 3)
- PLD4 (phospholipase D family member 4)
- PLSCR1 (phospholipid scramblase 1)
- PLSCR2 (phospholipid scramblase 2)
- PLSCR3 (phospholipid scramblase 3)
- PLSCR4 (phospholipid scramblase 4)
- PLSCR5 (phospholipid scramblase family member 5)
- PLTP (phospholipid transfer protein)
- SELENOI (selenoprotein I)
